Organism: Arabidopsis thaliana
Source: Gene Ontology annotations
Aspect: biological process
Evidence codes: IBA biological aspect of ancestor; IMP mutant phenotype

Genes annotated directly (2):
- BRK1 (BRICK1): involved in, IBA
- SPK1 (guanyl-nucleotide exchange factors;GTPase binding;GTP binding protein): involved in, IMP PMID:18308939; IBA

Further genes annotated to more specific terms (17):
AFH1, AT2G43800, AT5G65274, CPA, CPB, CRK, FH19, PIR121, RIC3, RIC4, ROP1, VAB1, VAB2, VAB3, VLN1, VLN4, VLN5

GO term: regulation of actin polymerization or depolymerization
Any process that modulates the frequency, rate or extent of the assembly or disassembly of actin filaments by the addition or removal of actin monomers from a filament.
Identifier: GO:0008064
Parent terms: is a regulation of actin filament length; is a regulation of actin filament organization
Regulates: regulates actin polymerization or depolymerization
Child terms with annotated genes: regulation of actin filament polymerization (15); regulation of actin filament depolymerization (13)
